# HCA2 (AT5G62940) (part 5 of 6)

Organism: Arabidopsis thaliana
Source: AGRIS AtRegNet

DAP-seq targets, PMID 27203113, continued:
AT3G49420, AT1G24265, CER3, AT1G72760, AT1G22560, UGT72E2, PTI1-4, AIG1, AT4G35985, AT4G25400, AT2G28940, PLA2-DELTA, AT1G16630, AT1G16940, BGLU24, AT4G07750, RMA1, CKI1, GSR2, AT1G48730, LCR13, AT5G66420, AT1G36110, EMB2001, AT2G11020,
MYB21, AT3G43123, AT5G55560, MFDX1, RCD1, Fes1C, AT1G32220, AT3G49330, PP2C52, AT3G32393, AT2G29995, AT2G37130, AT4G14251, AT5G11475, AT3G30715, CID13, IRE1A, AT3G62840, AT5G64341, AT2G31820, AT1G17665, AT1G55960, AT3G06665, AT5G62420, AT1G76728,
AGL18, AT3G22940, AT4G36150, AT5G17760, ABCB4, PFI, PGSIP7, RGXT3, AT1G21945, DTA4, KNAT4, AT5G32616, AT5G53880, AIF1, AT1G07480, AT1G33840, EXPB4, AT2G05550, MIR169i, AT3G53065, AT3G20705, AT4G26385, AT1G03982, DEG15, AT4G31640,
AT5G02340, CDT1A, AT2G30942, ARR9, NRPB9A, RP1, AT1G09160, AT1G12720, AT3G23870, AT5G35735, PEI1, AT2G43795, CSD1, AT3G17715, AT5G35610, TPPE, AT3G29060, AT2G43945, AT5G24070, AT2G11115, AT2G29910, AT4G03120, AT5G03590, AT5G28700, MIOX1,
RALFL5, AT3G09915, RHS17, AT2G25697, AT1G74150, SYP23, MCA1, AT3G30733, AT1G19230, AT5G01660, DOT2, AT3G14820, AT5G57080, EXP3, AT5G06700, AT5G18040, AT4G38520, AT4G12540, ZIP2, ZIP10, AT5G40310, AT4G20290, sks15, AT1G21800, AT1G06475,
AT3G50720, DJ1A, EMB1241, AT3G30391, MIR396b, AT3G57780, AT1G56640, AT2G18980, DBP1, AT1G78140, AT3G50337, AT4G19940, CBL2, JLO, AT4G29640, iPGAM1, AT2G19802, NGA4, AT2G27310, AT3G29762, AT1G44150, AT5G50315, AT2G15695, AT1G62320, SCPL51,
MIR172b, AT4G10530, CB5-C, AT2G39590, RBE, AT2G23530, AT2G47390, AT2G40360, AT4G09760, SBT5.4, AT1G10652, AT5G18470, SPL14, ARI9, ATCSLC08, ETR2, AT1G57600, TGA10, AT1G18070, NAGK, AT1G61093, AT2G44360, MED8, FLC, AT1G33870,
AT4G06557, AT4G15160, BCCP2, AT5G08460, AT5G39980, AT5G53590, LHCA2, DIS2, AT4G16000, AT3G55700, AT4G23740, AT5G03110, AT4G30830, SHN1, AT4G21920, AT1G78110, AT4G36430, VEL3, LRP1, TBL7, AT1G12790, AT2G02290, RGP2, AT3G51580, RHA1A,
AT2G03810, AT1G33170, AT5G40680, AT1G07690, AT1G51320, ERD10, AT1G27620, GLR2.5, AT2G14793, AT2G41830, AT1G06690, CIPK25, HDG12, AT4G29950, MPK7, AT3G29830, AT3G27415, AT1G29670, AKN2, DMP2, LigB, AT2G03970, TET5, AT4G23370, SK16,
PDE345, EC1.4, AT3G12430, AT1G70120, AT3G27980, AT1G65850, AT1G48100, AT4G04750, AT1G61795, CYP71B7, JAL23, CYP94D2, PES1, AT4G06583, RGF8, SPL10, SERAT2;2, AT5G61610, AT4G32475, AT5G35995, LAG1, AT3G58140, AT3G11210, PYRB, AT3G43890,
TGG1, AT1G63170, PRP39-2, AT5G49050, TUB9, AT5G29635, AT1G80745, AT1G77670, AT1G76110, AT2G46630, LAC16, AT5G13760, AT1G63490, HRB1, AT1G48145, SERAT2;1, AT2G28330, BBX15, AT3G09990, AT1G15740, AT1G64140, AT2G48030, AT2G43141, AT3G57030, AT1G15757,
AT3G45540, AT5G43390, AT3G05975, AT5G43200, AT5G08695, AT3G27630, AT5G04550, ENODL14, AT3G49800, AT4G39880, AT5G66070, AT4G08820, AT1G35255, AT4G10190, AT4G28815, CDKD1;1, AT4G37095, AT1G60890, PLP3a, B ALPHA, AT5G37520, AT3G30685, mMDH2, CCD8, DELTA-OAT,
UBP18, CML42, AT5G10990, AT3G59300, GPT1, AT4G35380, ERL2, AT5G04480, AT4G22285, AT5G38300, EDA36, AT5G47818, AT2G15360, AT5G46820, AT1G75580, AT1G58561, AT5G48610, AT3G23480, NAP12, BBX26, AT3G28611, AT1G50800, AlaAT1, MS5, AT5G54240,
AT3G49480, AT4G07664, MIR394b, AT2G44430, AT5G58410, AT1G26976, AT2G42030, AT2G20080, AT1G49980, CNGC13, NAGS2, AT5G14350, AT4G01516, AT1G76380, AT2G23790, AT5G46530, AT2G24020, AT2G10608, PSRP4, AT5G03858, AT1G07985, PCS2, AT2G44220, AT2G42960, AT5G44550,
GSTZ2, AT3G21670, SOM, AT1G53350, RIC4, AT4G12950, SARK, HWS, AT1G48422, PDIL5-4, AT5G22780, AT2G03980, GSL05, EB1B, PRXR1, AT5G63690, MIR166b, AT2G30450, AT5G48200, AST56, AT5G49920, PHV, AT4G26660, AT2G31740, AT4G39270,
AT1G28390, AT1G24140, NAKR3, AT3G48450, UCP2, ATAN11, AT1G55380, AT5G40300, AT4G20006, AT5G55870, AT5G45275, EXPA23, AT4G22370, RH1, AT1G62975, AT1G27135, D27, AT3G02770, SKIP2, GH9C3, AT3G43402, AT5G04250, AT4G19420, AT3G54290, WRKY67,
AT1G77290, IDL4, AT1G72180, PXN, AT5G45620, AT1G69910, AT4G22505, AT1G76400, AT3G61763, WAK1, AT1G77855, AT1G20515, AT4G03364, AGP26, RWA1, AT3G43780, AT2G40910, AT3G31370, AT3G33172, AT2G28770, AT3G20380, AT1G71866, HVA22A, AT2G26520, CSLD6,
AT4G08530, RK3, AT1G31510, AT3G47510, AT3G46990, AT1G26796, RTFL14, ATP-PRT2, IAA8, AT3G58370, HSP93-III, PPCK1, AT2G13623, AT5G50220, RALFL8, NPG1, AT4G34500, EMB2816, SULTR2;1, RXF12, MBR2, AT1G07280, AT1G61900, AT1G76780, HB51,
AT5G15240, ACO3, AT3G52055, ERD6, AT3G32475, AT5G30490, AT1G23230, AT1G13570, EXPA10, AT1G72060, AT3G16600, ZAT6, AT1G52190, AT2G34380, EDA40, AT3G47030, AT3G05155, AT5G08630, AT3G02750, AT1G32140, AT1G25230, SHV2, SPP1, AT5G44572, AT2G33400,
AT5G59740, HDG10, SCPL45, AT4G07800, AT3G60700, AT1G44224, AT5G25960, AT1G11660, HAT3, ENGase85A, AT1G22930, AT4G28930, AT5G26680, emb1427, MIR172e, TEJ, ACHT5, AT1G63920, AT1G29965, ST2B, P4H13, AT3G30214, AT3G05910, MSR1, AT1G19500,
ARF23, AT3G55940, PSAD-1, COBL7, AT5G38350, RLP1, RD20, AT2G44920, AT1G43140, AT4G12580, AT3G33151, EXO70H7, CHX3, AT5G11242, UMAMIT41, AT3G54680, AT5G06634, AT1G11915, AT1G70960, AT3G05675, AT4G10695, AT3G13662, AT2G01900, AT2G16835, CLE4,
AT5G64395, AT4G02450, AT3G07110, BGLU47, AARE, AT5G47210, VIM5, AT4G00940, AT4G02140, AT2G22942, AUG4, AT1G66235, AT2G37930, AT1G06149, GATA11, AT5G25475, AT2G16575, AT5G62900, AT1G35183, AT3G07380, AtIPCS1, AT1G62250, AT4G04460, NAC080, AT2G26790,
AT1G51300, BETAG4, AT1G29950, MEE44, AT4G27620, RAN1, AT4G30040, AT4G11970, AT2G34330, RAD4, LCR33, AT5G03445, AT1G71970, AT1G34545, AT3G59510, PATL1, PUM8, AAP1, CHUP1, AT1G49420, AT3G02242, ELF4, AT2G20100, AT4G25620, AT5G18407,
RBCS1A, AT5G06110, AT1G62480, AT1G47271, VAG2, SS1, RIC2, UGE5, AT3G45570, AT3G20340, AT1G43000, AT2G33707, Cpn60beta2, AT2G04280, AT2G28410, AT2G15850, NAC090, AT4G08091, AT2G43800, AT5G14770, ML1, WRKY32, AT3G03670, AT3G29152, AT2G22730,
AT5G38195, ANNAT4, OFP5, AT5G28225, CAX3, RHD6, AT1G35980, AT1G64405, emb1507, AT4G21910, UBC2, AT3G28200, AT1G71760, AT4G11320, LOH2, AT2G23840, EGL3, AT4G14980, AT5G29807, AT5G35923, AT5G11960, UMAMIT28, AT2G18196, AT1G18440, AT5G02440,
AT3G55410, HAI3, AT5G67140, KCS10, HSPRO2, AT3G18940, AT5G37476, NRAMP1, AT5G36230, AT2G40240, AT1G28100, AT1G56090, AP1, AT4G22960, AT1G35146, AT5G06370, AT5G03640, PRR2, AT5G37560, EMB2654, AT4G03728, AT3G47050, AT2G30660, AT5G19090, PRA1.G2,
AT2G16940, AT5G35120, AT3G29520, AT3G27520, GGP1, AT1G45120, HAT9, AT5G22970, AT5G03400, SDG25, AT2G15270, AT2G01990, AT2G12340, ATCAD4, AGL104, AT3G29572, ASG5, AT2G43850, AT2G10537, LSM1A, UMAMIT30, PAB8, ANL2, AT5G45440, ATRX,
FAP1, AT5G35416, RAS1, AT5G59540, AT2G26920, AT5G51490, MYB48, AT3G23510, ISU1, AT5G35110, NUDT4, SWN, TOP1ALPHA, AT4G22990, AT3G11850, CML38, AT1G55400, AT1G43310, GPAT6, BNQ2, AT4G14403, AT3G43150, AT3G45760, AT1G43835, AT3G11680,
AT1G18290, FRU, ECS1, Erv1, AT5G22090, AT1G33475, AT1G68568, AT2G25720, AT1G49750, AT1G09575, AT5G49448, CPL3, FRA8, AT3G43570, AT1G67000, AT4G38825, GA2OX7, TTL, AT1G21810, YSL5, AT2G06830, AT2G25310, AT2G27650, AT5G12950, AT5G36160,
ACBP4, Tudor1, AT5G28662, AT2G16710, ZW2, AT1G54950, AT4G36988, ROPGEF13, AT2G24280, AT5G31092, AT3G28820, AXR1, AT4G07670, SK15, AT3G18280, AT5G59050, SPX1, STN7, AT3G61947, RLP46, NF-YA4, GRV2, AT5G42770, ASP4, AT4G00893,
AT4G08645, AT1G30945, AT4G14730, AT2G35200, CRF4, AT3G45230, AT3G04600, AT1G26916, IDL1, scpl37, AT3G51290, AT5G15870, AT3G01310, AT5G03390, AT5G10190, AT3G18510, AT5G51790, AT1G74510, SQE6, AT5G18310, AT1G63810, PCK1, AT1G57610, AT4G07460, AT1G36480,
AT1G03660, TRY, AT5G01090, PIRL8, LCR60, AT3G33084, AT1G26660, AT5G34866, PP2A-4, AT2G15590, PI4K GAMMA 7, AT1G61097, AT3G05620, AT3G18930, AT5G45030, UMAMIT14, AT1G04140, AT2G01680, AT5G39380, AT2G02410, AT2G04740, AT1G72890, AT1G44760, GATA13, RRTF1,
AT5G02330, RD21B, MIR413, SUVH1, AT5G22920, AT5G21090, AT3G51320, AT1G25300, DiT1, AT5G10950, AT1G47860, AT1G32160, AATP1, AT3G01980, AAE11, AT3G62060, LOX1, AT4G26210, AT5G33270, PHT1;9, TRFL6, STY46, CNI1, AT1G23205, AT4G11800,
AT3G23530, AT4G20095, XTH18, AT5G45020, AT4G27980, AT4G22860, GA1, MLO12, AT3G61950, AT5G14610, RALFL27, AT1G49230, DSEL, CKS, AT3G09032, SK32, PAC1, AT3G44050, AT2G12640, KCS19, VIM2, HHP3, CLH2, AT3G25130, CYP707A1,
AT1G17400, AT4G08949, AT3G49640, AT2G11165, AT3G29280, SCE1, AT3G60590, AIG2, AT2G22482, AT1G69990, NRP1, AT1G23940, AT5G60978, AT1G66430, DAYSLEEPER, AT2G27850, AT1G53400, PAP19, AT3G61962, AGL103, AT1G24200, AT4G33145, IMS2, AT4G00467, SCPL34,
AT1G70270, AT1G45180, AT3G02880, AT1G21000, AT5G67000, AT2G22795, ENT6, AT3G21300, AT2G06410, UBC25, AT3G13800, AT4G37510, AT2G36690, SNRK2.4, DOF4.5, AT5G01170, DPA, AT1G76460, QRT2, AT2G31981, AT5G50450, ARF12, AT1G31245, AT2G02430, EBF2,
LCR54, AT3G55420, MUG8, CYP98A3, MYB119, AT5G19880, Kin3, GNA1, AT3G24120, AT2G28870, AT2G06845, AT2G40050, AT2G39860, PRA1.F4, AT3G09375, AT4G03913, AT1G34047, MLP328, AT5G57670, AT1G76910, AT1G64610, AT3G53590, AT5G31804, AT5G36296, TBL35,
AT1G70480, AT1G27330, AT1G80810, AT1G06830, GRIK1, TBL28, AT3G04000, AGL41, AT3G49220, AT2G47500, AT5G63350, AT1G72700, AT4G32000, AT1G51350, AT5G01335, AT2G14090, AT3G51950, AT5G34840, AT5G37950, TET8, AT2G36290, AT3G24460, AT1G67850, AT3G43470, AT3G60520,
MTM2, AT1G52990, AT4G32950, AT3G43430, SGR2, AT3G49450, AT2G11240, EMB3108, GolS10, REM22, AT5G20225, AT3G60040, AT5G22580, AT3G28280, AT4G28820, SNOR77, RGF2, HK5, AT5G66550, TPX1, AT-HSFB2B, AT5G40340, AT2G21195, AT3G16330, AT5G15320,
TOC34, AT3G07568, MYB63, AT3G45256, AT2G19220, AT3G26880, AT4G40000, PCFS4, AT1G09920, AT4G08610, AT3G45555, ZIP5, AT1G04645, AT3G14200, AT2G38630, MAP70-1, AT1G35150, CALS1, AT5G61412, AT5G17820, AT5G39540, AT4G16105, AT5G56200, AT1G27040, AT3G62360,
UGT73B2, AT1G32585, AT3G44717, MIR395a, AT4G01730, AT5G61490, CYP51G1, AT5G37240, AT5G28850, AT3G01472, AT5G38760, AT1G11170, RL2, RPS17, AT5G33898, FUR1, AT1G56500, AT1G33100, AT4G26280, AT1G04030, SGR5, AT1G58590, AT2G36220, AT3G58660, ANT,
GLC, AT3G16660, MYB56, AT3G14517, AT5G10590, AT3G01380, AT3G05727, CRK16, AT2G40720, AT1G71840, PIF3, AT3G17845, TBL13, EXPA17, TZP, AT5G13560, TBL32, AT5G46710, ATL15, AT3G25280, AT2G22805, AT4G27870, bZIP44, AT2G42835, AT1G02710,
GolS3, AT4G17998, MGDC, SYP132, AT5G36226, AT2G21720, AT1G77746, BOU, HSFB4, NRB4, NAC2, AT1G76800, CHR5, AT5G52800, ACHT3, AT4G19460, HMGB3, AT5G25470, AT1G50140, COL9, AT2G14990, AT3G32914, KUP7, AT5G23110, IPT1,
AT3G44400, AT1G40104, AT2G15610, AAP4, AT4G24805, CLE22, AT4G18340, AT4G10880, AT2G44120, AT5G27885, EXL7, MKK10, BOB1, FQR1, AT1G54905, AT4G21745, AT1G62070, AT1G57670, AT1G24485, BGAL8, AT4G17990, PP2-A14, AT2G23142, HIT3, SPL7,
AT5G01712, AT1G29090, bHLH071, ABCG15, SWEETIE, AT5G13260, MEE14, AT3G42796, AT2G24310, SPL12, AT3G11390, AT1G55928, SLAH1, AT1G19480, AT1G54775, CRK5, IDD5, AT5G22200, RPT2, AGD6, AT5G37175, AT1G10740, AT2G37600, AT4G39985, SFP2,
AT3G11930, AT1G50954, AT5G64850, AT1G42570, AT3G46680, MYB23, AT5G60580, AT5G14720, AT5G35605, AT1G73440, AT3G53640, AT3G61280, bHLH093, AT1G60670, AT1G63950, NPQ4, AT5G41470, AT1G62766, AT2G02170, ROPGAP3, AT4G35295, AT1G73180, HK1, OFP14, AT4G29710,
AT4G29650, CIA2, AT4G39675, AT2G28720, AT3G06890, DML1, MIR867, AT4G07795, AT4G04316, AT2G16190, HSI2, AT3G07180, BRK1, CHR38, CHR34, HD2C, PME3, AT1G09665, AT5G10278, UGT74D1, AT5G27230, AT2G16005, AT2G19300, AT3G27420, AT5G33393,
AT5G24610, IAR4, AT2G07110, DIS1, MAK10, AT1G02380, AT3G22133, BBX19, AT1G42710, AT4G14165, AT2G27229, AT3G07250, AT3G56600, PEX19-1, ABCG9, SAD1, GDH2, VAL3, AT4G06670, AT1G43920, AT5G10580, TCP11, LCR2, AT5G35339, MBD13,
AT1G34270, MYB93, ADF5, ATMAP65-6, AUG7, RUP2, ALB3, AT4G14650, AT1G55475, AT1G71870, RPS2, AT5G04810, AT5G66150, UBC18, RBL, AT3G60790, AT4G30400, AT1G34740, AT5G20100, CEP2, TGA1, SCRL1, AT4G12426, NADP-ME2, SEC3B,
CA1, SCL30, AT1G02391, BGAL14, UNE10, AT5G22160, KCO2, GID1A, IQD23, AT5G20200, FLS3, TUB1, AMSH1, RAC2, AT5G56050, AT1G76190, DDI1, YUC9, TRN1, AT2G46535, UBP22, AT1G75800, AT5G57750, AT1G09510, AT5G18065,
CRF1, AT5G55830, GC6, MIR156g, AT4G24420, AT4G04150, AT3G56410, AT2G27870, AT3G53490, AT1G30080, AGY1, AT4G13720, TIP2, AT5G23390, MAKR3, AT3G22104, AT4G29450, AIL5, AT1G23500, AT4G04407, AT2G21020, AT1G20890, LCR34, NF-YB10, AT3G52800,
AT1G08610, AT2G04020, AT5G54400, AT5G66710, AT4G09850, AT4G16680, AT3G10820, GNC, GulLO2, GRXC1, AT1G35920, AT3G23700, AT5G60520, AT3G06410, AT3G07890, PLP4, SAD2, AT1G33080, ETL1, QRT3, LIN2, G6PD6, AT5G09450, AT5G06660, AT1G15940,
AT3G04545, AT3G29635, AT2G14605, AT1G54890, AT3G23060, AT5G49580, AT3G03020, AT2G48080, AT1G49090, AT5G03580, AT3G49725, AT2G28220, CRLK2, UBC35, AT1G77020, PPI1, EDR1, AT1G18210, AT1G18340, RD21A, ARLA1C, AT1G80831, AT1G74140, iqd15, AT2G31080,
AT4G17486, AT1G55964, AT3G12900, ATCHX1, AT2G37480, AT5G35525, AT5G07170, ARR15, AT3G43833, AT1G56220, NAP, AT4G00580, AT1G61750, UTR2, POP2, BGLU40, SCPL32, AT4G15242, AT1G15190, AT1G62970, AT1G22230, AT5G13090, AT3G29769, AT5G36293, TMN1,
AT4G31360, AT1G69360, AT1G27290, AT4G37380, AT1G73610, AT2G43320, AT5G45920, AT2G23067, NAKR2, CEL2, GPAT3, ACR8, AT1G35630, PLAT3, AT5G27345, G-TMT, E13L3, SBI1, SCP2, CDPK2, AT1G75260, AT4G19925, HMA3, AT2G41710, AT4G35110,
AT3G22800, AT1G54660, AT5G18920, AT5G48605, KEA4, TAFII59, AT1G16770, ARO4, AT1G66790, AT3G61920, AT3G60680, AT2G05570, AT2G41705, AT5G18150, AT3G27050, EDS16, AT2G29430, AT1G19370, SUS3, AT1G69572, AT5G67265, AT2G28140, AT4G15710, AT3G46240, AT3G48030,
AT1G67250, AT1G66190, MAC3B, SK1, CRK18, AT5G15190, AT1G72070, ZIP4, EMB3123, AT3G60935, DAG2, AT1G03022, UEV1D-4, BPC1, AT4G01985, AT5G35130, AT5G28300, AT5G48385, AT1G49940, AT2G17740, AT1G11930, AT5G20580, AT3G21970, AT3G49200, MYB70,
AT4G24977, AT5G13100, XCT, AT5G64220, PREP1, ENP, AT1G62863, AT4G03140, AT2G37470, BPEp, AT5G45190, Tic20-I, AT4G32330, AT1G54410, WRKY4, HAI1, AT3G20460, AT3G24480, AT5G28535, IAA28, AT1G69470, B120, AT4G16155, AT5G44306, JKD,
ELIP1, AT2G33320, AT3G29774, AT3G44820, AT1G13485, AT3G01850, AT5G60610, AT3G10350, ATSIK, AT2G32910, RGXT1, KIPK, AT4G33930, EDA6, AT3G16230, AT3G32360, AT4G10210, AT4G20450, HDG7, ACL, AT3G48900, AT3G57630, AT1G48530, AT4G29580, EPF2,
AT1G51050, AT5G21080, AT1G34680, AT2G18670, AT4G13264, UMAMIT47, CCR3, AT4G39380, LRL2, mSFC1, PUB9, TINY2, C4H, AT1G41827, CSLA03, AGL20, AT2G10520, PLC1, AT2G40230, NAT8, HMG, AT2G29920, AT1G68400, NET2D, AT3G44800,
HB25, CAM6, AT2G39160, AT1G49440, AT1G57530, AT2G01460, AT5G52760, AT5G27690, AT3G46320, AT1G73380, AT1G44970, AT2G41600, SYP125, AT3G48550, AT5G40070, AT2G39795, AT3G27490, EMB1080, ARV1, AT1G33817, AT3G59570, HIPP20, AT5G15670, ARV2, AT5G46890,
AT4G22758, AT1G23390, PRXQ, AT5G08480, RHM1, AT2G13463, AT2G31540, MIR408, ADS2, AT5G57720, DES1, AT5G37690, AT1G20870, AT4G38080, AT1G67310, CLV3, AT1G42852, AT5G45060, AT5G60760, AT1G34575, ARI10, AT1G50100, UBC11, AT5G45690, AT4G12450,
AT1G30430, AT5G30060, AT1G22980, AT2G31370, AT5G62960, HYR1, GF14 PHI, AT3G30718, CAT2, AT3G54210, AT3G01961, AT3G50730, ABCD1, AT3G16880, AT3G07720, ABCG33, NGA1, AT5G03430, AT2G30695, AT1G63740, MAP65-4, GC4, AT1G21420, AT1G52490, AT5G62650,
ZTL, STRS1, CLE21, TPS5, AT4G10265, CYP710A3, WIP5, AT5G64401, VIP1, AT1G66173, CLL2, HEME2, PAB1, AT1G43940, AT3G52990, AT5G60190, AT1G23510, AT1G49032, EMB2785, CLE45, CUC2, ARG1, AT2G40640, PRK6, AT5G57070,
TMT1, BLH11, AT3G25470, AT4G29548, AT5G35207, AT3G59740, MAKR6, AT3G29792, RTFL12, CSD2, AT5G67411, AT2G35680, AT3G32902, AT4G36640, AT1G22420, AT5G67130, AT5G35950, WRKY27, AT3G59650, AT1G41820, AT1G29660, TCP20, AT3G61390, La2, DRT101,
AT5G50175, AT4G37022, AT3G24710, AT3G49040, AT4G17250, AT2G06562, AT4G23340, GSTU16, KNAT5, AT5G65520, AT5G35420, PRP40A, AT4G14380, AT5G41420, SRG1, AT3G02610, AT1G33110, AT1G05780, AT3G30875, AT5G12900, AT4G10160, AT1G73580, FK, ABCB14, AT2G19803,
UBC19, PCR11, AT3G30839, AT5G03750, AT4G28564, ATMDAR2, AT5G36930, SDH6, CYP705A13, AT5G41350, AT5G27902, RIC10, AT3G03000, AT4G24430, AT5G19050, ABF3, AT5G41170, AT3G59540, AT2G29320, SPDS2, PROT1, WOX5, HMGB6, EDA25, PSK5,
AT1G79070, AT3G51075, ICS2, AT5G64430, AT1G27190, scpl47, AT5G42470, AT4G17350, AT2G21465, IPT5, Phox3, WRKY66, AT5G11027, VPS41, LOG7, AT5G54700, AT4G29200, ABCB16, AT2G18150, AT3G42220, ZFN2, AT5G46013, CARA, AT4G10507, AT1G52350,
AT5G35736, AT5G35760, RAP2.6, HISN6B, AT3G06870, AT3G44955, AT5G25490, AT5G32690, AT3G54200, AT1G09110, UGP2, FAS1, AT2G42970, AT3G14380, AT1G12500, AT2G44070, PQL3, AT5G36290, AT3G49650, AT2G39690, AT4G39150, FAB1D, AT1G33480, AT1G70400, AT1G23340,
IRX1, AT2G34360, EDA3, AT3G04300, AT2G23118, AT4G19250, MKP1, AT1G63220, LCR66, AT2G39630, ACLA-1, AT4G15140, AT1G04340, AT3G29633, AT4G12617, AT1G72120, LGT9, AT4G09690, AT1G75460, OFP6, AT3G60980, AT3G43090, AT4G36440, NIMIN1, AT1G61910,
AUG3, TSA1, AT3G49810, MYB26, AT2G20724, ROPGEF8, AT3G43146, AT4G37235, LCR40, AT2G16990, NOA1, GSK1, Hop3, AT5G42591, AT3G50190, AT5G61445, AT4G36970, PLDP2, DYL1, MLP28, AT4G16355, AT4G19180, sks14, NET4A, AT5G45000,
AT5G47940, AT5G12085, SDG38, AT2G13580, AT2G03958, MYB53, RNL, AT5G18460, AT5G62460, BAS, J3, AT3G56810, AT5G48790, AT1G01490, AT3G48370, MCT1, CYP71B22, GLR1.3, FTA, FAF4, AT5G40155, AT1G49030, AT3G11580, AT2G31140, AT2G28310,
RAB7B, NCRK, AT1G76250, DCP1, INT4, AT3G49350, AT1G48510, TRM12, RNS3, AT3G13403, AT1G27900, AT1G32470, ATOZI1, AT4G21605, AT2G16895, ARFB1C, AT2G23960, AT5G06490, AT2G29263, AT4G16008, AT1G17510, RABA5E, AT1G77405, AT1G46624, CYP71B30P,
SHA, AT5G07430, AT5G56920, NPR4, AT3G60238, AT2G29610, AT1G64065, OPS, LACS3, AT5G35805, AT5G55040, SIP1;2, AT5G49470, AT5G57510, CRY1, AGL44, NAC044, AT4G34480, AT1G68935, AT1G62310, BEE1, DEG11, CBP20, AT1G75891, MIR167a,
AT3G19340, AT1G54740, CNGC8, PIRL4, AT2G44240, AT2G19930, AT5G65687, AT4G11560, AT1G43030, AT3G61670, NIH, AT3G46901, AT2G19410, RHA1B, AT4G39160, AT2G15010, RTFL8, ILL3, WAK3, AT4G07933, EMB2799, AT5G22720, AT2G28600, HS1, MSRB9,
CRN, AT1G29600, AT2G16890, AT1G12938, AT5G43403, AT1G44075, AT3G19940, AT4G16750, RALFL20, AT1G30660, AT4G37690, AT4G29560, MAP65-1, AT1G24210, TRM20, AT4G08078, AT2G22460, AT2G07310, AT1G07710, AT2G23160, AT1G77060, MIR774a, EDA9, AT1G48195, AT2G14370,
AT1G18610, AT1G79190, AT4G19050, AT5G11500, AT1G69900, PIFI, ACA4, AT3G52950, AT4G12360, ALPHA-SNAP2, AT1G61470, AT2G10614, AT5G10800, IPK1, LCR36, FUT2, AT2G29970, AT3G46260, AT4G13918, FAF3, AT5G28940, MGE1, AT3G13950, AT2G34890, AT4G13992,
AT1G32670, AT1G58025, AT5G17980, AT4G12405, AT5G19172, HLS1, AT5G44320, AT3G14250, AT2G19572, AT1G71360, AT4G37030, IREG1, AT5G46120, AT1G05370, FES1, AT5G28920, AT1G25570, OFP17, GATL7, ATK4, UMAMIT25, AT5G35140, AT3G45200, HYP1, AT4G09040,
PARG2, AT4G02340, AT1G15760, AT5G42320, AT4G15990, AT1G67880, AT3G60510, AT2G18090, GA3OX3, UBC29, ARABIDILLO-1, RAD51B, AT4G22785, AT5G62140, AT5G09876, AT3G46585, SHOT1, DVL21, MS2, AT1G05920, GAMMA-TIP, AT4G18282, SLK2, AFP3, AT4G14460,
HSP17.4, PHO1, WRKY57, AT1G73780, KNAT3, ROC7, FLU, AT2G16410, AT1G24560, AT1G68850, MYB104, AT2G04260, ASL9, HB24, SUS4, AT1G72570, CYP705A4, AT2G41960, AT4G29920, AT3G29300, AGL6, SQP1, LHCB2.1, AT3G28640, AT1G32390,
AT5G65170, AT5G28950, AT5G02435, AT5G60460, AT4G18660, NDPK3, LBD40, E12A11, AT3G21080, MLO3, GRXS13, AT2G17055, SAPX, AT1G51745, AT2G41445, AT5G17900, AT3G51370, AT3G60450, AT4G17310, TIL2, AT1G47690, WNK1, AT4G07515, AT3G48970, AT4G35610,
AT4G07780, TBL26, ATL9, AT1G67120, ORP4A, JMJ14, AT5G20370, UBP11, AT1G38140, FMO1, F8H, AT2G32820, UBC36, AT4G28800, PECT1, AT2G47960, PSK4, AT2G37110, ERCC1, AT5G22560, AT1G46336, FOLB3, AT2G15250, AT1G20680, AT5G28176,
AT5G57840, AT5G01250, AT2G32000, AT2G04540, AT2G37870, AT2G47020, AT1G33890, RTNLB3, ABCC4, AT3G25640, DIC2, AT4G09987, GLR2.7, RHA2B, PIN8, ABCC13, AT5G46550, PC-MYB1, SYP41, AT2G34150, AT1G35270, AT1G49250, AT1G28570, AGT3, AT5G05820,
AT4G29000, CIPK21, AT4G21020, ABIL2, AT2G27270, DMS11, AT1G56130, AT1G06980, AT5G07322, MIR839, TCP1, TRM6, ABCG25, CDF1, AT5G23380, AT2G11320, TAF4, WAG1, AT3G28700, AT5G17725, AMY1, AT4G36010, AT3G55520, CIPK20, LCR17,
AT2G27260, AT2G01818, AT4G08025, AT3G10040, AT1G04330, AT1G32763, AT4G32930, AT3G17290, AT4G36032, ZDS, AT5G67020, PRL, AT2G22960, AT1G05640, pBRP2, AT4G09300, AT2G40980, MSBP1, PEN1, AT2G02490, AT3G52520, PHT1;1, AT3G51660, AT3G59670, AT5G08010,
SUVR2, EMB269, AT4G33840, RPS10, AT3G13770, AT2G14770, AT1G70740, UMAMIT17, AT5G42220, FBH2, ATPQ, BHLH92, AT1G36570, AT4G06609, SCRL23, ABCB28, AT3G48230, AT4G22160, AT3G13594, TRM23, SGP1, ABI2, AT2G07811, CSP3, AT2G44860,
SADHU3-2, HSFA6B, AT4G24480, BRC1, AT1G18382, AT3G59890, APC4, AT3G56890, VPS24.2, AT5G36200, AT4G09965, AT1G18130, APM1, AT5G20260, AT2G04047, AT4G03020, AT1G22040, TRM9, SRS4, AT5G53592, AT4G12130, AT3G28870, SDG21, AT1G29190, AT1G01260,
LPPbeta, AT3G56220, AT3G54925, AT3G29515, CYTC-2, AT4G27810, MRLK, AT5G22760, AT2G16860, AT4G11810, AT3G17100, CSLC04, AT3G43352, CLE11, AGP13, AT5G54170, NF-YC3, AT5G18755, NIT3, AT1G47970, emb2739, MUB1, AT5G55970, AT1G62370, AT1G13920,
AT3G14890, AT5G58530, ACS6, WVD2, AT1G66290, AT1G63230, FAR8, CYCD4;1, AT3G33130, AT4G13400, AT1G50660, ACL5, AT2G15318, MUB2, AT1G20970, AT2G33509, AT1G12180, AT3G22150, MPL1, AT2G21210, SADHU3-1, AT5G23180, AT4G29620, CPSF160, AT1G77890,
AT5G27238, AT5G02385, AT1G76610, AT3G28320, AT1G70010, AT2G10820, AT2G32360, AT4G02480, AT3G04270, AT1G68526, AT2G29770, AT1G72270, AT5G38212, AT5G41190, AT2G32795, MIR830, AT5G49540, AT3G49307, AT2G46890, AT1G45040, AT4G24140, ALMT9, AT5G60800, AT1G20735, AT3G03330,
AT4G12915, AT1G43777, AT1G67600, AT1G52315, AT3G10526, AT1G19040, AT1G30690, CHR40, AT3G19235, CYP72A7, PI-4KBETA2, AT3G28350, PUB26, AT1G50820, INP1, AT4G23000, ATH1, RBCS2B, AT4G09170, AT1G44191, AT5G12920, AT1G80170, SYP131, AT1G02260, AT5G49860,
AT1G22680, AT4G20840, ERF15, AT1G30030, AT1G51570, FBH4, PAP28, AT1G20540, AT3G49510, AT4G01975, AT5G38790, AT4G08869, AT5G20600, AT3G31420, AT5G51340, AT5G13880, AT2G10555, CYP81D11, AT3G52870, AT3G24780, MCM2, AT1G49110, AT2G23950, NRPA2, c-NAD-MDH3,
ILR3, WR3, AT2G06922, AT2G05803, AT1G70640, AT1G51530, AT3G43128, AT2G19146, PUB22, AT1G16840, DTX35, AT5G13350, MIR857, AT5G48650, LCR26, AT4G39672, RHA2A, AT2G26270, PDV1, CH1, G3Pp5, AT3G62422, AT2G48130, AT3G53730, AT4G00975,
SOT7, AT4G08875, AT5G17795, AT1G08315, AT4G13215, CT-BMY, WAVH1, AT4G39790, KING1, AT4G08990, EB1a, PGDH, MIR169e, AT4G12050, ATARD2, AT2G38990, EMB2769, PRSL1, AT1G43570, AT4G28370, SMG7, ADNT1, TPPD, AT3G61340, AT2G03180,
PP2-A13, MVD1, AT3G29105, AT1G56630, AT2G44000, AT2G16530, AT3G01490, ADG1, AT5G42405, AT1G53040, AT5G28295, AT4G06748, AT3G43315, AT3G30160, AT3G30724, AT3G23310, AT3G53250, AT2G24285, AT2G22080, CAMBP25, ABR1, AT5G24870, CID9, PMI15, AT2G47280,
scpl30, AT5G06125, AT1G43145, PARP2, AT2G16760, AT1G55265, AT1G61065, AT5G48800, WRKY22, RR12, AT4G16800, LCR67, GASA3, MIR169f, ABCB19, AGP4, MHK, AT3G44000, AT2G33720, AT1G71110, AT1G14455, AT2G04760, TCL2, AT1G58170, AT2G21480,
ABH1, emb2410, AT3G30410, EP3, EIF4E, AT5G22210, HDG11, AGG3, AT3G61898, AT1G24600, ATCS, AT5G32605, AT1G44820, MAP65-9, AT5G50090, BAM3, PUM15, AT3G49520, GLA1, AT4G31830, AT4G39700, AT1G43910, AT5G28880, AT4G12260, CRU3,
AT5G40540, AT3G03130, VAM3, AT5G25280, ARI2, AT1G03270, AT1G55152, AT3G07210, JRG21, AT1G78860, SUC1, AT5G45095, TAR2, NCED2, AT2G31018, AIR1, AT3G59930, FMO GS-OX1, AT3G17830, AT5G03668, ALD1, CYP91A2, AT1G05205, AT1G27000, AT3G07540,
DUF8, HB17, PIP3, AT1G63040, AT1G13200, AT5G48900, PKDM7D, AT1G67590, OHP2, WRKY60, AT3G20390, AT3G26561, LARP6a, AT2G15500, AT1G07901, AT2G42310, AT1G65010, AT2G12408, AT1G56230, AT2G27180, TBL41, 3BETAHSD/D2, FMO GS-OX2, AT2G17000, AT3G28160,
NAC004, AT4G35660, PMEAMT, AT1G21660, NRT1.9, Tic20-V, TRM13, DWF4, RTFL2, AT3G52510, AT1G04430, AT4G00880, PTR4, AT1G77885, AT1G73430, AT1G80580, U2.6, AT5G50020, EOL2, EXL4, AT3G50340, AT4G12520, AT2G05970, AT5G61530, CYP71B14,
PAD4, AT4G27360, AT4G32620, AT3G55960, HAM2, FTSZ2-1, AT2G36110, EEL, AT4G04693, AT2G18600, AT3G20180, AT5G17840, AT3G62120, AT4G29735, AT3G25233, RR21, AT3G53010, AT5G12910, AT5G65380, CYC1BAT, ASG4, AT5G20780, AT1G16760, AT1G65750, AT1G32337,
AT5G43410, AT2G17723, AT2G42520, P1R3, AT5G35730, AT2G19806, AT1G11820, AT3G18779, RAB1A, UBP17, LBD38, AT5G40140, AT3G13040, BGLU46, AT5G50310, AT1G80880, AT1G05675, AT5G65250, ACA3, MIR158b, AGL71, AT5G28420, TRFL10, AT1G05894, AT4G06556,
AT1G68430, HOS15, RABH1e, AT5G22530, PP2-B4, ESP3, AT4G08190, AT2G28810, AT4G13710, NPR1, AT5G26200, AT5G07640, AT4G13050, TTL1, HDH, AT5G42053, XTH16, AT3G17155, AT3G06270, LCR5, AT3G50845, AT5G26731, NET3A, MAP65-8, AT5G60680,
TPPB, AT1G61650, AT3G09430, AT3G26490, TPPF, AT1G07128, AT3G43980, AT2G25970, AT2G33360, MOS6, NAC066, AT2G38090, AT1G68220, LCR3, ABO5, AT2G30050, FTRA2, ATC, AT3G26380, CPD, AT1G21730, AT5G28600, AL3, AT1G78265, CYP706A1,
AT1G50325, STP6, CYCB1;3, AKR4C8, AT1G27250, AT1G48980, AT3G59590, AT5G41780, AT1G68340, AT3G21390, AT2G02870, AT5G15265, VIIIA, AT2G20740, ACD2, AT3G55860, AT1G26911, AT3G46570, AT7SL-1, AT2G38995, AT5G54660, AT5G33715, AT2G05020, AT1G62305, AT5G06805,
AT1G64180, AT5G50190, AT1G30060, WRKY3, AT5G28865, AT4G06537, AT1G29840, AT4G08750, AT1G20120, AT1G69818, XRI1, AT2G14270, AT3G29470, AT4G06536, EFE, AT1G77682, AT2G19290, AT3G23760, AT5G66950, ATL3, AT5G38230, AT2G01080, SHM3, GGT4, AT2G18750,
AT4G03827, AT5G06380, AT1G15860, ESL1, AT3G45285, RPN8A, AT3G55720, AT1G70000, AT4G14060, AT2G11450, AT1G77930, AT5G45745, UBP13, AT1G70944, AT5G18600, AT5G60990, AT5G35341, D6PKL2, AT3G28193, CLE44, AT4G12640, AT5G37980, ABCG11, AFO, AT1G33160,
ACR1, AT1G60110, AFB5, AT3G16940, AT1G24530, OCT2, AT3G27220, AT1G43270, AT1G29520, STH, AT4G14920, AT1G07380, TOP1BETA, PERK1, AT3G17225, AT1G62120, AT1G80690, IGMT2, AT3G60920, APRR2, AT5G63700, UBC30, AT2G14910, AT3G26510, PID,
IRX15, WAV2, AT4G30770, AT3G14870, AT3G27360, AT5G26717, MAPKKK17, AT1G78865, AGL13, AT1G50732, AT2G12780, AT3G47190, AT2G36180, AT5G24890, AT3G43358, MLP329, MYB108, AT3G53190, AL2, AT3G42646, AT1G36406, CIPK3, AT4G24790, AT5G16567, AT5G44390,
AT1G52342, LGT8, AT5G46660, ATMND1, AT4G16830, AT1G13030, HB5, AT5G56975, BCA6, AT2G20380, AT4G09950, MIR171b, AT4G05550, AT5G45470, AT3G30703, HOL1, AT5G22080, AT5G64690, GRX4, AT4G04690, AT1G80540, HB18, HSP1, AT2G41250, AT3G14170
